# Convulsions

Organism: Homo sapiens
Source: Enrichr library DisGeNET
Set type: genes associated with a disease
Resource: https://www.disgenet.org

Genes (117):
- BDNF (brain derived neurotrophic factor)
- DRD3 (dopamine receptor D3)
- GRIK1 (glutamate ionotropic receptor kainate type subunit 1)
- SYNJ1 (synaptojanin 1)
- MECP2 (methyl-CpG binding protein 2)
- DRD2 (dopamine receptor D2)
- TSC1 (TSC complex subunit 1)
- GLB1 (galactosidase beta 1)
- SLC8A1 (solute carrier family 8 member A1)
- CHRNB4 (cholinergic receptor nicotinic beta 4 subunit)
- ADORA2A (adenosine A2a receptor)
- INS (insulin)
- CHAT (choline O-acetyltransferase)
- TSC2 (TSC complex subunit 2)
- NRP2 (neuropilin 2)
- NGF (nerve growth factor)
- TCF4 (transcription factor 4)
- KCNJ11 (potassium inwardly rectifying channel subfamily J member 11)
- ALAD (aminolevulinate dehydratase)
- SLC30A1 (solute carrier family 30 member 1)
- TRH (thyrotropin releasing hormone)
- SSTR2 (somatostatin receptor 2)
- IFNB1 (interferon beta 1)
- SYN2 (synapsin II)
- POLG (DNA polymerase gamma, catalytic subunit)
- SOD2 (superoxide dismutase 2)
- CRH (corticotropin releasing hormone)
- NPY (neuropeptide Y)
- ABAT (4-aminobutyrate aminotransferase)
- CLU (clusterin)
- GHRL (ghrelin and obestatin prepropeptide)
- PTGS2 (prostaglandin-endoperoxide synthase 2)
- ALPL (alkaline phosphatase, biomineralization associated)
- PLPPR1 (phospholipid phosphatase related 1)
- IL6 (interleukin 6)
- CHRNA5 (cholinergic receptor nicotinic alpha 5 subunit)
- SLC12A5 (solute carrier family 12 member 5)
- OPRM1 (opioid receptor mu 1)
- ATP7A (ATPase copper transporting alpha)
- SLC1A1 (solute carrier family 1 member 1)
- HTR1A (5-hydroxytryptamine receptor 1A)
- GABRA5 (gamma-aminobutyric acid type A receptor subunit alpha5)
- PIGM (phosphatidylinositol glycan anchor biosynthesis class M)
- IL1B (interleukin 1 beta)
- GAD2 (glutamate decarboxylase 2)
- CHRNA4 (cholinergic receptor nicotinic alpha 4 subunit)
- BTG3 (BTG anti-proliferation factor 3)
- HTR1B (5-hydroxytryptamine receptor 1B)
- CHRNA3 (cholinergic receptor nicotinic alpha 3 subunit)
- POMC (proopiomelanocortin)
- GJB1 (gap junction protein beta 1)
- GNB3 (G protein subunit beta 3)
- DPYD (dihydropyrimidine dehydrogenase)
- CDKL5 (cyclin dependent kinase like 5)
- SIGMAR1 (sigma receptor chaperone 1)
- SLC17A7 (solute carrier family 17 member 7)
- GAMT (guanidinoacetate N-methyltransferase)
- ACAT1 (acetyl-CoA acetyltransferase 1)
- KCNQ2 (potassium voltage-gated channel subfamily Q member 2)
- CHRM1 (cholinergic receptor muscarinic 1)
- PAM (peptidylglycine alpha-amidating monooxygenase)
- HSPA4 (heat shock protein family A (Hsp70) member 4)
- FOS (Fos proto-oncogene, AP-1 transcription factor subunit)
- KCNA3 (potassium voltage-gated channel subfamily A member 3)
- PRRT2 (proline rich transmembrane protein 2)
- LIAS (lipoic acid synthetase)
- FAAH (fatty acid amide hydrolase)
- CAT (catalase)
- IDH2 (isocitrate dehydrogenase (NADP(+)) 2)
- CSF2 (colony stimulating factor 2)
- RBFOX1 (RNA binding fox-1 homolog 1)
- ASPA (aspartoacylase)
- LEP (leptin)
- MIB1 (MIB E3 ubiquitin protein ligase 1)
- SLC6A2 (solute carrier family 6 member 2)
- DCAF7 (DDB1 and CUL4 associated factor 7)
- PLK3 (polo like kinase 3)
- FGF2 (fibroblast growth factor 2)
- SLC6A1 (solute carrier family 6 member 1)
- NOS1 (nitric oxide synthase 1)
- LETM1 (leucine zipper and EF-hand containing transmembrane protein 1)
- CNKSR1 (connector enhancer of kinase suppressor of Ras 1)
- OPRK1 (opioid receptor kappa 1)
- MPDZ (multiple PDZ domain crumbs cell polarity complex component)
- HCN1 (hyperpolarization activated cyclic nucleotide gated potassium channel 1)
- REST (RE1 silencing transcription factor)
- OXT (oxytocin/neurophysin I prepropeptide)
- MT3 (metallothionein 3)
- PNKP (polynucleotide kinase 3'-phosphatase)
- ABCC2 (ATP binding cassette subfamily C member 2)
- CYP11A1 (cytochrome P450 family 11 subfamily A member 1)
- AGT (angiotensinogen)
- KCNA2 (potassium voltage-gated channel subfamily A member 2)
- SLC8A3 (solute carrier family 8 member A3)
- ACHE (acetylcholinesterase (Yt blood group))
- CNNM2 (cyclin and CBS domain divalent metal cation transport mediator 2)
- ADRA1B (adrenoceptor alpha 1B)
- SLC2A1 (solute carrier family 2 member 1)
- CNR1 (cannabinoid receptor 1)
- ABCB1 (ATP binding cassette subfamily B member 1)
- NGFR (nerve growth factor receptor)
- BCHE (butyrylcholinesterase)
- ALB (albumin)
- CCK (cholecystokinin)
- SST (somatostatin)
- PRKCD (protein kinase C delta)
- APOE (apolipoprotein E)
- PVALB (parvalbumin)
- FOXG1 (forkhead box G1)
- IMPA1 (inositol monophosphatase 1)
- NOS2 (nitric oxide synthase 2)
- CHRNA7 (cholinergic receptor nicotinic alpha 7 subunit)
- LAMC2 (laminin subunit gamma 2)
- MICE (MHC class I polypeptide-related sequence E (pseudogene))
- APEX1 (apurinic/apyrimidinic endodeoxyribonuclease 1)
- DRD1 (dopamine receptor D1)
- PDYN (prodynorphin)
